Organism: Homo sapiens
Source: DGIdb

Targets (16):
- MSLN (mesothelin): binder; ChEMBL
- TUBA1A (tubulin alpha 1a): inhibitor; ChEMBL
- TUBA1B (tubulin alpha 1b): inhibitor; ChEMBL
- TUBA1C (tubulin alpha 1c): inhibitor; ChEMBL
- TUBA3C (tubulin alpha 3c): inhibitor; ChEMBL
- TUBA3E (tubulin alpha 3e): inhibitor; ChEMBL
- TUBA4A (tubulin alpha 4a): inhibitor; ChEMBL
- TUBB (tubulin beta class I): inhibitor; ChEMBL
- TUBB1 (tubulin beta 1 class VI): inhibitor; ChEMBL
- TUBB2A (tubulin beta 2A class IIa): inhibitor; ChEMBL
- TUBB2B (tubulin beta 2B class IIb): inhibitor; ChEMBL
- TUBB3 (tubulin beta 3 class III): inhibitor; ChEMBL
- TUBB4A (tubulin beta 4A class IVa): inhibitor; ChEMBL
- TUBB4B (tubulin beta 4B class IVb): inhibitor; ChEMBL
- TUBB6 (tubulin beta 6 class V): inhibitor; ChEMBL
- TUBB8 (tubulin beta 8 class VIII): inhibitor; ChEMBL

Compound: RG-7600
